# positive regulation of DNA-directed DNA polymerase activity

Organism: Homo sapiens
Source: Gene Ontology annotations
Aspect: biological process
Evidence codes: IDA direct assay

Any process that activates or increases the frequency, rate or extent of DNA-directed DNA polymerase activity.

Genes annotated directly (8):
- CHTF18 (chromosome transmission fidelity factor 18): involved in, IDA PMID:12930902
- CHTF8 (chromosome transmission fidelity factor 8): involved in, IDA PMID:12930902
- DSCC1 (DNA replication and sister chromatid cohesion 1): involved in, IDA PMID:12930902
- POLG2 (DNA polymerase gamma 2, accessory subunit): involved in, IDA PMID:10608893
- RFC2 (replication factor C subunit 2): involved in, IDA PMID:12930902
- RFC3 (replication factor C subunit 3): involved in, IDA PMID:12930902
- RFC4 (replication factor C subunit 4): involved in, IDA PMID:12930902
- RFC5 (replication factor C subunit 5): involved in, IDA PMID:12930902

Identifier: GO:1900264
Synonyms: activation of deoxynucleoside-triphosphate:DNA deoxynucleotidyltransferase (DNA-directed) activity; activation of deoxyribonucleic acid duplicase activity; activation of deoxyribonucleic duplicase activity; activation of DNA duplicase activity; activation of DNA nucleotidyltransferase (DNA-directed) activity; activation of DNA replicase activity
Parent terms: is a positive regulation of catalytic activity; is a regulation of transferase activity; is a positive regulation of DNA biosynthetic process
